Phenotype: decreased cellular adenine level
Species: Schizosaccharomyces pombe
Database: PomBase single-locus phenotype annotations
Description: A cell phenotype observed in the vegetative growth phase of the life cycle in which the amount of adenine measured in the cell is lower than normal.
Identifier: FYPO:0006702
Synonyms: decreased cellular adenine level during vegetative growth; reduced cellular adenine level
Parent terms: is a decreased level of substance in cell during vegetative growth

Genes whose perturbation gives this phenotype (1):
- sam1 (S-adenosylmethionine synthetase): sam1-1 (amino_acid_mutation, Not assayed or wild type, Substance quantification) PMID:30240645; sam1-3 (amino_acid_mutation, Not assayed or wild type, Substance quantification) PMID:30240645
